Organism: Homo sapiens
Source: Harmonizome dataset GeneSigDB Published Gene Signatures
Set type: PubMedID
Association: gene-PubMedID associations by PubMedID of publication reporting gene signature
Measurement: association by data aggregation

Genes (15):
ZAP70, PTCH1, LTF, BAMBI, HECTD2, H2AC21, CD86, SEPTIN10, LPL, ABCA9, ADAM29, ITGAL, L3MBTL4, BCAT1, PXDNL

Gene list: 17699742-Table2
Study: PMID:17699742
Link: http://genesigdb.org/genesigdb/signaturedetail.jsp?signatureId=17699742-Table2
